Organism: Mus musculus
Source: Gene Ontology annotations
Aspect: biological process
Evidence codes: IEA electronic annotation; IGI genetic interaction; IMP mutant phenotype; ISO sequence orthology

Genes annotated directly (3):
- Cyp51 (cytochrome P450, family 51): involved in, ISO; IEA
- Pde3a (phosphodiesterase 3A, cGMP inhibited): acts upstream of or within, IGI with Pde5a (positively regulates oocyte development) PMID:19474061
- Pde5a (phosphodiesterase 5A, cGMP-specific): acts upstream of or within, IGI with Pde3a (positively regulates oocyte development) PMID:19474061; IMP (positively regulates oocyte development) PMID:19474061

GO term: positive regulation of oocyte development
Any process that increases the rate or extent of the process whose specific outcome is the progression of an oocyte over time, from initial commitment of the cell to its specific fate, to the fully functional differentiated cell.
Identifier: GO:0060282
Parent terms: is a positive regulation of cell development; is a regulation of oocyte development; is a positive regulation of reproductive process
Regulates: positively regulates oocyte development
